Organism: Homo sapiens
Source: Harmonizome dataset GO Biological Process Annotations 2015
Set type: biological process

Genes (329):
NF2, VSIG4, PNP, WNT1, FOXP3, CD47, CD247, SRC, IL6, TNF, EGR3, PTK2, SOCS5, CASP3, TRAF6, ADA, HLA-DPA1, RGCC, LEF1, TNFSF11, MYB, BMP2, EBI3, IKZF1, LRRC32,
IGF2, ZBTB16, IDO1, IL15, CD28, DPP4, TMIGD2, PRELID1, SART1, PDCD1, IL23A, PAK1, STAT5A, MAP3K8, IL20RB, ZP3, SASH3, IFNL1, PTPN11, AIF1, PAK2, SCGB1A1, GPAM, CTLA4, IHH,
CDH1, HLA-G, ADAMTS18, SOD1, MAD2L2, RORC, MAP2K1, PRKCZ, ZNF703, IL12RB1, KIF26B, IFNG, CD300A, HAS2, IL1RN, PTPN6, NRARP, RIPK2, MAPKAP1, HLA-DRB4, IL18, CD1D, MALT1, DTX1, VCAM1,
CD3G, NFKBID, EPCAM, LCK, RC3H1, KLF4, TGFBR2, PDE5A, HLA-DRB1, IL1B, SPINK5, CTNNB1, MAPK7, HSPD1, GRAP2, ZC3H8, TNFRSF21, BTLA, BMP7, IL36B, NKAP, GLMN, SOCS6, PIK3CA, CBLB,
HSPH1, LAG3, MYADM, PIEZO1, IL2RA, GTPBP4, CD274, CD276, GRB2, CD2, LGALS8, FSTL3, HHLA2, CSK, ADK, NCK1, DMTN, CD86, IL36R, WNT5A, SYK, EFNB1, SOX13, XCL1, CD74,
SLC46A2, HES1, BCL6, PELI1, CX3CL1, TNFSF14, TNFSF13B, TNFSF9, IFNB1, VTCN1, CCL19, CCM2L, CXCL12, XBP1, MTOR, VSIR, LGALS1, ADIPOQ, WNT3A, TIGIT, HLX, LYN, FOXN1, SMAD7, SIRPG,
ABL2, SPTA1, IL12A, BTN2A2, CD44, SHH, BAD, CD3D, GLI3, TESPA1, ANK3, TNFSF18, ITCH, CD5, CITED2, PODXL, AP3D1, GLI2, APOA1, DHPS, L1CAM, CD209, CCL2, AP3B1, CLPTM1,
FGG, ABL1, ERBB2, IGFBP2, PAK3, EPB41L5, RIPK3, ITPKB, GCNT2, CCL25, ITGA6, PLG, CXCL13, CD3E, CAMK4, C1QTNF1, TIPE2, DUSP3, YES1, MINK1, IL10, MLST8, PTPRC, IL6ST, HLA-DQB2,
TRAF2, CD4, PRKCD, HLA-DPB1, FOXA2, ALOX12, ITGAL, IGF1, FERMT3, PDCD1LG2, HLA-DRB5, CD46, IRF4, CCR2, TNFRSF14, CDC42, PTPN22, PDPK1, UBASH3B, PAWR, TGFB1, PRNP, STAT5B, SNAI2, CD83,
BLM, LAT, SERPINF2, MAP3K7, CCL28, NCKAP1L, FADD, PRKCQ, TNFRSF13C, CD80, CYLD, ADAM8, DNAJA3, LAX1, JAK2, PRKCA, HLA-DQA2, HLA-DRB3, BMP4, MAP3K14, NDFIP1, CD55, FOXJ1, FYN, VAV1,
PAG1, MYO10, IL2, TBX18, PYCARD, EFNA5, WNT4, SIT1, HLA-E, SPINT2, FGA, MUC22, VNN1, NOD2, LILRB1, IL23R, ZNHIT1, ZEB1, IFNA2, RICTOR, CEBPB, HLA-DMB, TNFSF4, HLA-DQB1, SOX2,
CORO1A, FGB, CLC, ASS1, JAK3, FXYD5, CD24, AKT1, CAV1, IL12B, IL4R, RAG1, ZBTB1, IRF1, SFTPD, KIFAP3, HLA-DRA, IL4, THY1, RNASE10, CD59, B4GALNT2, HLA-DOA, DENND6A, LGALS3,
ZP4, NCK2, PIK3R1, RAC1, PTPN2, CARMIL2, CCL21, EPHB3, IL7, IL21, CCL5, NODAL, EPHA7, MAP2K5, CELSR2, ALOX15, SERPINE2, DLG1, GATA3, CARD11, TNR, BCL10, IL27, ZAP70, ICOS,
IL7R, PRKG1, FOXA1, RARA

Set: regulation of cell-cell adhesion
Any process that modulates the frequency, rate or extent of attachment of a cell to another cell. (Gene Ontology, GO_0022407)
Link: http://amigo.geneontology.org/amigo/term/GO:0022407
